Organism: Pseudomonas aeruginosa PAO1
Source: Gene Ontology annotations
Aspect: molecular function
Evidence codes: IBA biological aspect of ancestor; IEA electronic annotation

Genes annotated directly (1):
- dapB: enables, IEA; IBA

GO term: 4-hydroxy-tetrahydrodipicolinate reductase activity
Catalysis of the reaction: (S)-2,3,4,5-tetrahydropyridine-2,6-dicarboxylate + NAD(P)+ + H2O = (2S,4S)-4-hydroxy-2,3,4,5-tetrahydrodipicolinate + NAD(P)H + H+.
Identifier: GO:0008839
Synonyms: dihydrodipicolinate reductase activity
Parent terms: is a oxidoreductase activity, acting on CH or CH2 groups, NAD or NADP as acceptor
